r5 part of basolateral reticular formation
Mus musculus (genes given as human orthologs), Harmonizome dataset Allen Brain Atlas Adult Mouse Brain Tissue Gene Expression Profiles

Set type: tissue
Association: gene-tissue associations by differential expression of gene across tissues
Measurement: gene expression by in situ hybridization

High expression (494):
TGFB1I1, ZNF18, SPSB2, ZNF605, ERCC5, TAS2R60, ZFP3, EFCAB11, ANO4, BCL6B, ADAMDEC1, FAM228B, NAPSA, TONSL, CFAP107, TMPRSS12, HOXD9, KIF12, SLC35A3, PIGQ, IARS2, WDR35, SLC38A4, SMG8, SAMD11,
PLD1, SAP30L, ITPKC, EI24, ARRDC5, IL22RA1, CHD9, CD48, TEX36, GTF3C6, SPDL1, RPA2, C16orf86, PLG, PLXNA3, CALHM4, ARAP3, PRRG4, TTC9C, BBC3, SPACA3, KCNK9, TTF2, TBX15, UNKL,
TXNDC9, YTHDF2, ATPSCKMT, ASPG, MRGPRF, ACADM, ARMCX6, PTCD2, OPA3, TMIGD1, TTN, LPP, IMPG1, ADAMTSL4, PRR18, TM7SF2, PLAC8L1, CCDC51, STEAP4, WDR11, SURF6, DNAJC1, FLT4, ANGPT4, COQ7,
HAO1, TMEM252, PCDHA9, KAT5, BBOX1, OR8D4, SKP2, FBXL15, HMOX1, TICRR, ZC3HC1, KIN, CYP7A1, LAMTOR4, SLC27A3, PRSS22, TRIM7, ZNF143, THUMPD1, SPMIP9, ARID3A, GSDME, DNTTIP2, MFSD6L, UFC1,
KCNA10, ADGRG2, RND3, CHRNA1, AXIN1, ERAL1, FST, GSTM1, PIGZ, HES6, DBX1, TNNI3K, HIGD1C, MTRFR, USP39, DNAAF11, SLX4, ENTPD6, PYCR3, C14orf119, EDN3, HS6ST1, TAF4, CC2D1B, TNNI2,
PRAP1, USP50, E4F1, CRBN, TMEM39A, SOX21, CD302, DHRS3, GAS1, KDM5D, USP44, PGR, CCDC116, EHHADH, ZNHIT1, UPB1, PRSS42P, GGT6, BCAS3, RRAGA, NEUROD4, YTHDF3, RAB30, TBXT, WNT4,
NUBP1, HMGXB3, MTO1, C1QL4, DDX47, MNAT1, PRDM11, RARS1, TMEM143, CIMIP2B, RXFP4, PNLIPRP1, PYROXD1, POLR2A, PEX14, ADAMTSL5, SCPEP1, FANCD2OS, EID2, MED30, ABCC2, FLT1, FSHB, EFNA4, MCAM,
SEZ6L2, PPIH, SMU1, LYNX1, ALLC, DCUN1D1, SZT2, TMEM38B, EYA3, ZZZ3, BPIFB1, FSIP2, PUDP, PNPO, CREB3, SLC45A3, SLC25A3, NAT1, IL36A, MID1, FANCM, LSM4, PLET1, GJA3, ZDHHC19,
ZCWPW1, CXCL16, METTL21C, LRRC27, TRAF2, KLHL15, OR1I1, WDR74, RIC3, PDCD11, EEA1, BLMH, UBD, OCM, LRRC69, INCA1, TEDC1, DCTN3, KLF1, BIN1, SYT15, PYCR2, SNRPB2, PLEKHG3, ZZEF1,
CSRNP1, TARS2, FAM216B, FOXD2, NDUFS6, TYW1, PROSER1, ZNF169, MOSPD1, NDUFB10, RFK, METAP1, PCYT1B, HMG20B, XK, POFUT2, BAX, MRPL37, PRRX2, PLD2, FANCA, PASK, HCK, TMEM62, COLGALT2,
ABRAXAS2, KASH5, NOX3, SIGMAR1, DNAJA3, DES, PLLP, CRYGS, SLC30A9, SLC16A12, SC5D, RD3, C3orf38, ARID4A, CLRN3, STAT1, ZNF638, SPRTN, NR1D1, TBXAS1, ADAMTSL2, SARM1, C19orf53, SMIM12, TMEM50B,
INHBB, GFUS, RELB, S1PR4, RHOQ, RAP2C, DIPK1A, TTBK1, PHOX2A, ZNF780A, PLAC8, CRISP1, EPRS1, REEP5, SPMAP2, APC2, GSTM3, OPTN, CDV3, RANBP1, ZNF420, THAP12, MAP1LC3B, STAT2, HAPLN1,
LIG4, STYXL1, PDE6B, EID3, IRAK1, MRE11, SLC1A7, REL, STAB2, RTN2, DNAH8, PDCD2, SLC36A4, SLC7A5, RINL, TMEM87A, CNOT6, AKAP10, SLC18A3, TMEM11, NOD2, AGR2, MRPL18, EMILIN2, BTD,
KLHL18, PTPRU, SUSD3, KLRD1, NMUR1, PGGHG, MLANA, MOSPD3, DDX21, UBLCP1, MMRN2, NR1D2, CTXN2, CD69, ZNF503, GRHL2, ARHGEF1, MYH14, COPZ2, ELAPOR2, EIF4E2, ZC2HC1B, CPAP, ACTR1A, EXOSC3,
STK31, CDKN2D, CARHSP1, PHYKPL, ANKRD28, ANKLE1, VDAC3, KCND1, KPLCE, COQ5, PRMT3, PRR14L, BSG, GSDMD, ITPRID1, MKRN1, CPEB2, TNFRSF12A, ZFAND2A, THRSP, CNIH1, SLC25A17, MIX23, NOX1, NUDT7,
ASPDH, SHLD1, LCP1, SMURF1, PGCKA1, ATP5IF1, PAK4, MRPL51, C4orf50, INA, PARP16, NDUFAB1, LAMTOR3, GLRX3, PPIP5K2, RIDA, ACTA1, HMCES, ALDH1L1, MYL1, BORA, DIS3L, FAM89B, TAOK3, CYSLTR2,
POC5, NHERF2, ATOX1, TRIM39, S100A16, RWDD4, PEX16, SHCBP1, PHOSPHO2, ASTE1, SPACA7, KIF5B, NUDT22, MRPL47, BEX3, LRSAM1, PILRB, SORD, STMN3, PLEKHS1, VSIG1, SAMD3, CDC34, OR5A1, SHCBP1L,
LETMD1, PHYHIPL, NHLH1, DHX37, NDUFAF7, SLC9A8, CDCA4, ACBD3, CLDN12, ATP5PF, RHOV, KIAA1614, DNAAF6, YWHAH, CNST, WDR89, CAST, UPK2, NSUN4, UBE2V1, FNDC8, HSF2BP, TCTA, TMEM147, FGFR2,
PCSK7, NCKIPSD, NLRP6, ZBTB18, SPRY1, RARA, GJB1, KRT73, MMP9, KLHL24, YBX2, TSGA13, NAB2, EIF3F, SLC16A1, SPINK5, DNAJC24, RPL12, EXOG, AQP9, SRP19, TIRAP, SRPRB, SLC10A3, TUBB4A,
SYCE2, FASTKD1, MITD1, PMP22, DDX59, MIF, DNAJB14, FBXO3, TATDN1, FKBP2, PAM16, ADAM23, MTSS1, KLHL20, EIF5, DYNLT3, HLCS, ALDOC, PFKFB2

Low expression (432):
FRMD6, APH1B, ACTRT2, FRAT2, OR4E2, ZBTB37, P2RY1, GKN2, IL17RA, ARID5A, TCP11L2, DUSP12, MESP1, TES, KRT79, ZNF616, GAL3ST2, RS1, CTDSP1, GPR20, TOM1L1, SLC66A1, MOV10, STRC, ZNF551,
SCN3A, ALAS2, ZFP41, TNFRSF18, OR13A1, DSC3, ATP7A, TMOD4, NDST1, TSLIG2, COMMD2, OR8I2, SEC61A1, MMP14, TPM3, EFCAB9, SCUBE2, GCM2, GATA5, POLR2D, SLC47A1, C8orf76, PCDHGB5, E2F2, LOXL4,
TNS3, OIP5, ERO1B, DLC1, HES5, MNMIP1, IRF5, ERMAP, MMD, PIP5K1A, COL4A3, FKBP10, STK32B, ZNF613, KLF5, PODNL1, ESM1, ARHGAP1, MPP7, PDZRN3, FIRRM, SGIP1, GLDC, PRSS33, ARHGEF39,
DCLRE1A, RIPOR2, MUC15, FAP, SNX15, CYRIA, PLXNC1, THOC1, ARGLU1, MGST2, LCMT2, SAFB, THBS4, LPCAT3, UNC5C, TMEM91, MCUR1, OR4D6, RP1L1, FRMPD2, CDK1, SYT5, VASH1, SDC3, NADK,
MORF4L2, NXPH3, OR51B6, OR1L8, ZNF43, PTPN2, SLC25A38, DBX2, PLEKHG6, TNRC18, ATF5, GALR3, ZIC1, C1QTNF3, TRAM1L1, ZNF14, BMP2K, GRK3, AXIN2, GAL3ST3, UNK, SLC22A6, TMPRSS11E, AQP2, PTPRA,
PCDHGA5, QRFPR, ZNF22, COCH, TXNL4B, ELK3, IL17RE, FGF5, BRPF3, BCOR, CHP2, MPDZ, PCDHGA10, CCNG1, TAC1, KMT2C, SIPA1L1, KIF4A, CLPS, H2AC15, SAXO2, ZNF91, GPR35, BRD2, MTARC2,
XRN2, SERGEF, SDCCAG8, SMARCC2, MAP2K1, HMGN1, PCDHGA4, IFRD2, MEI1, SLC52A2, TMEM202, PRRG3, SEPTIN12, RCN1, MRC2, HIVEP2, CCDC82, PRR15L, ALOX12B, CNEP1R1, SLC68A1, DMRTB1, ADGRF2P, ITGB2, MID1IP1,
FIZ1, FSHR, RASAL2, ADAP2, NPAS2, SMPD3, TICAM2, ZCCHC24, CEP57L1, DISP3, SYT1, CYBA, KLK12, C16orf96, E2F5, CPED1, PATE2, SEL1L3, CNFN, MBD4, CYP3A7, PPP1R10, ZER1, SLC38A11, RYR1,
PDX1, APOLD1, USP24, PRR3, KPTN, ZDHHC6, MMP25, CIMIP5, OPCML, P2RY6, RSPH4A, HOXC12, TRIM38, GRXCR1, CCDC59, MGAT5B, LRRN2, SPHK2, ANKS4B, HPS1, LSM6, TPD52, MPP2, SLC17A4, COMMD7,
RINT1, HYAL4, SMC1B, CHST11, EGFR, STOX2, KCNF1, SQOR, THEMIS, JADE3, DPPA2, GNB4, PLEC, ITGAL, CYP21A2, SLC60A1, TTYH1, ECHDC1, CELF2, BMP2, LZIC, ATP13A1, TUB, MAP7D3, ARHGEF19,
CXCL14, SMC3, ZNF697, SMIM24, FBXL3, YAE1, AGO2, SLC16A11, CYYR1, SLC9A2, TNRC6B, TMEM121B, GRB7, HIF3A, COQ4, CALCRL, ZC3H3, AQP3, QSOX2, NIPAL2, SMC4, GRTP1, NCKAP5, SPTBN1, GPR33,
GRIK3, CYTIP, GLOD4, ZNF292, QPCTL, FCGR1A, ADAM18, CDH15, ZC3H6, SPNS3, MYEF2, ZMAT1, CLK4, OSGEP, UCMA, ASCC1, IRAK4, TXN2, SMAD2, NWD1, SLC31A2, C19orf67, FXYD5, SLC7A11, SMARCA1,
PAX3, WDHD1, KRI1, CACNA1S, CAMK2A, NETO2, CHCHD4, CNOT3, ITIH4, ST14, DDX5, SPRN, PPT1, PLEKHG5, ALG3, C17orf75, CRX, RAPGEFL1, FHIT, CPSF7, KLHL22, MRAS, PIWIL4, FKBP5, TVP23B,
PAQR3, MIMS2, WASF2, CPPED1, SAMD8, ARL13B, ILK, COLEC12, DRC5, DSCAML1, DHTKD1, GSC, ELMO2, CFI, ZFP36L1, ESYT2, RPL21, KCNK18, SASH3, ZBTB17, P3H3, AIPL1, FLI1, PISD, GPR151,
ROR1, ZNF865, SEMA4C, CPNE2, THBS2, KCTD12, CATSPERD, CENPK, LIX1, SLC71A2, SRGAP1, OR14J1, CAV3, DCAF12L2, POFUT3, OR2V2, FADD, GDF6, TAF6, EP300, MYBPH, TRIM40, PCDHGA8, BRD9, GPR26,
XRCC1, RNF215, HILPDA, CTNND2, IER3IP1, VPS13B, TMEM263, PIK3R6, UNC5D, RRAGD, SNX33, GJA5, PCDHGB2, AMOTL2, MMRN1, R3HDM4, AMN1, FAM220A, PDXP, SPATA4, PCSK2, TSACC, POLD3, RDH5, RELN,
KLK10, NUP88, LRCH2, SND1, ETV5, FNDC9, SLC44A5, GPR39, CRMP1, SDC2, WDR83, CACNA1G, SLC11A1, TERB1, SUCLG2, HECTD4, HPDL, SH2D4B, TSPAN14, MPPED2, TKTL1, SYCP1, SPAG8, PLPP5, ABCC4,
POLK, NCALD, URM1, RFX4, PCMTD2, SIX3, EXT2
